Gene set: TAO3
Species: Homo sapiens
Database: Harmonizome dataset Kinase Library Serine Threonine Kinome Atlas
Description: TAO kinase 3.  (NCBI Entrez Gene Database, 51347)
Set type: kinase
Association: substrate-kinase associations from high-thorughput phosphoproteomics data
Measurement: protein phosphorylation by PSPA

Genes (100):
- PYM1 (PYM1 exon junction complex associated factor)
- VEPH1 (ventricular zone expressed PH domain containing 1)
- PKP1 (plakophilin 1)
- SMN2 (survival of motor neuron 2, centromeric)
- ARHGEF40 (Rho guanine nucleotide exchange factor 40)
- KHDRBS1 (KH RNA binding domain containing, signal transduction associated 1)
- TARS1 (threonyl-tRNA synthetase 1)
- SRSF4 (serine and arginine rich splicing factor 4)
- SHC1 (SHC adaptor protein 1)
- MICAL1 (microtubule associated monooxygenase, calponin and LIM domain containing 1)
- RDX (radixin)
- DAPP1 (dual adaptor of phosphotyrosine and 3-phosphoinositides 1)
- REPS1 (RALBP1 associated Eps domain containing 1)
- LRCH2 (leucine rich repeats and calponin homology domain containing 2)
- TACC2 (transforming acidic coiled-coil containing protein 2)
- STK3 (serine/threonine kinase 3)
- STK4 (serine/threonine kinase 4)
- ALYREF (Aly/REF export factor)
- CCDC85C (coiled-coil domain containing 85C)
- PLXNB1 (plexin B1)
- KMT2B (lysine methyltransferase 2B)
- RPP38 (ribonuclease P/MRP subunit p38)
- MSN (moesin)
- KSR1 (kinase suppressor of ras 1)
- FCGR2A (Fc gamma receptor IIa)
- PRKCD (protein kinase C delta)
- ZNF687 (zinc finger protein 687)
- SCAMP4 (secretory carrier membrane protein 4)
- ZNF608 (zinc finger protein 608)
- KCNQ2 (potassium voltage-gated channel subfamily Q member 2)
- KCNQ3 (potassium voltage-gated channel subfamily Q member 3)
- SEC62 (SEC62 preprotein translocation factor)
- MYH2 (myosin heavy chain 2)
- MYH1 (myosin heavy chain 1)
- PI4KA (phosphatidylinositol 4-kinase alpha)
- GIPC1 (GIPC PDZ domain containing family member 1)
- MSH6 (mutS homolog 6)
- TRIP12 (thyroid hormone receptor interactor 12)
- RING1 (ring finger protein 1)
- SYK (spleen associated tyrosine kinase)
- ILK (integrin linked kinase)
- PLEKHA5 (pleckstrin homology domain containing A5)
- PLEKHA7 (pleckstrin homology domain containing A7)
- MYH13 (myosin heavy chain 13)
- MOB3A (MOB kinase activator 3A)
- HNRNPA2B1 (heterogeneous nuclear ribonucleoprotein A2/B1)
- SLC12A5 (solute carrier family 12 member 5)
- SOCS6 (suppressor of cytokine signaling 6)
- ARHGAP17 (Rho GTPase activating protein 17)
- ACAP1 (ArfGAP with coiled-coil, ankyrin repeat and PH domains 1)
- SYT6 (synaptotagmin 6)
- ZNF148 (zinc finger protein 148)
- RPS20 (ribosomal protein S20)
- CBX3 (chromobox 3)
- DOCK10 (dedicator of cytokinesis 10)
- AFAP1L1 (actin filament associated protein 1 like 1)
- HNRNPF (heterogeneous nuclear ribonucleoprotein F)
- RPL4 (ribosomal protein L4)
- AQP9 (aquaporin 9)
- MAP3K11 (mitogen-activated protein kinase kinase kinase 11)
- RAB40C (RAB40C, member RAS oncogene family)
- AP2B1 (adaptor related protein complex 2 subunit beta 1)
- FGF1 (fibroblast growth factor 1)
- GARRE1 (granule associated Rac and RHOG effector 1)
- GSDME (gasdermin E)
- ILF3 (interleukin enhancer binding factor 3)
- ADAM10 (ADAM metallopeptidase domain 10)
- RASA1 (RAS p21 protein activator 1)
- EZR (ezrin)
- TPD52L2 (TPD52 like 2)
- AGPS (alkylglycerone phosphate synthase)
- NHSL3 (NHS like 3)
- CYTH2 (cytohesin 2)
- USP15 (ubiquitin specific peptidase 15)
- PNP (purine nucleoside phosphorylase)
- SCAF11 (SR-related CTD associated factor 11)
- MAP3K21 (mitogen-activated protein kinase kinase kinase 21)
- BRAF (B-Raf proto-oncogene, serine/threonine kinase)
- LPP (LIM domain containing preferred translocation partner in lipoma)
- MAP4K3 (mitogen-activated protein kinase kinase kinase kinase 3)
- MAP4K2 (mitogen-activated protein kinase kinase kinase kinase 2)
- NOLC1 (nucleolar and coiled-body phosphoprotein 1)
- TLN2 (talin 2)
- UBASH3B (ubiquitin associated and SH3 domain containing B)
- MYL9 (myosin light chain 9)
- STK38 (serine/threonine kinase 38)
- TTF1 (transcription termination factor 1)
- PTPN6 (protein tyrosine phosphatase non-receptor type 6)
- REEP3 (receptor accessory protein 3)
- NUFIP2 (nuclear FMR1 interacting protein 2)
- MORC3 (MORC family CW-type zinc finger 3)
- NSD1 (nuclear receptor binding SET domain protein 1)
- RASGEF1A (RasGEF domain family member 1A)
- MTCL2 (microtubule crosslinking factor 2)
- DLG5 (discs large MAGUK scaffold protein 5)
- PPFIBP2 (PPFIB scaffold protein 2)
- JUP (junction plakoglobin)
- LIMK2 (LIM domain kinase 2)
- CGN (cingulin)
- RAPH1 (Ras association (RalGDS/AF-6) and pleckstrin homology domains 1)
